Gene list: DG(20:5(5Z,8Z,11Z,14Z,17Z)/22:1(13Z)/0:0)
Species: Homo sapiens
Database: Harmonizome dataset HMDB Metabolites of Enzymes
Link: http://www.hmdb.ca/metabolites/HMDB07580
Set type: metabolite
Association: protein-metabolite associations by manual literature curation
Measurement: association by literature curation

Genes (120):
PNLIPRP1, PLCE1, CEL, GMIP, RASGRP4, UNC13C, RASSF1, DGKK, CHN1, MYO9B, PRKCQ, PRKCA, PNLIP, ARAF, DEF8, VAV3, PLCD3, STAC, ARHGEF2, PNLIPRP2, PLCH1, DGAT2L6, PLPP3, PLCB4, RASGRP2,
PGS1, BRAF, RASSF5, PITPNM1, CDS2, RASGRP1, TRPC6, PDZD8, PLPP1, PLCZ1, STAC2, RACGAP1, LIPG, PRKCZ, PCYT1A, PRKCI, KSR2, MYO9A, DGKG, DGAT1, PRKD1, PLCB2, RASGRP3, STAC3, LIPC,
PLCG2, PLCD4, PRKCE, PRKD2, CDC42BPG, TNS2, CDS1, AWAT1, PLCB3, GAL3ST1, DGKA, RAPGEF2, MOGAT2, TRPC7, PNPLA3, DGKD, PRKCB, PRKCH, LIPF, DGKI, CIT, PNPLA4, VAV1, CDIPT, LPL,
DGAT2, ARHGEF28, PLCD1, KSR1, ARHGAP45, SGMS2, PLCH2, MOGAT1, PRKCG, DGKB, UNC13A, VAV2, ARHGAP29, PRKCD, CDC42BPA, DAGLA, DGKQ, PLCB1, PRKD3, AGK, CHN2, AKAP13, CDC42BPB, PNLIPRP3, PLEKHM1,
LIPE, AWAT2, ROCK2, RAF1, ROCK1, PLPP2, CHPT1, TRPC3, DGKE, SGMS1, PLCG1, PLEKHM1P1, MOGAT3, PNPLA2, SNTG1, DGKZ, DGKH, DAGLB, PLEKHM3, UNC13B
